abnormal L4 dorsal root ganglion morphology
Mus musculus, Mouse Genome Informatics, Mammalian Phenotype annotations of single-gene genotypes

any structural anomaly of the group of nerve cell bodies located on the dorsal spinal roots within the vertebral column at the level of the fourth lumbar vertebra

Identifier: MP:0001019
Synonyms: abnormal L4 DRG morphology; abnormal L4 ganglion morphology; abnormal L4 sympathetic ganglia morphology; abnormal L4 sympathetic ganglion morphology
Parent terms: is a abnormal lumbar dorsal root ganglion morphology
Child terms with annotated genes: small L4 dorsal root ganglion (7)

Genes whose perturbation gives this phenotype (1):
- Gdf15 (growth differentiation factor 15): Gdf15<tm1Kuns>/Gdf15<tm1Kuns> PMID:19864576

Further genes annotated to more specific terms (7):
Bdnf Gal Ngfr Ntf3 Ntf5 Ntrk2 Zfp106
